microRNA set: GGUGGCU
Species: Gallus gallus
Database: miEAA, miRBase Seed family mature

microRNAs (1):
- gga-miR-7443-5p
